Organism: Homo sapiens
Source: CellMarker 2.0
Tissue: Thyroid
Condition: Anaplastic thyroid cancer

Marker genes (2):
- ALDH: experiment (PMID 35256781)
- SOX2 (SRY-box transcription factor 2): experiment (PMID 35256781)

Cell type: Stem cell, Thyroid, Anaplastic thyroid cancer
Cell Ontology: CL:0000034
Papers: Regulation of cancer stem cell activity by thyroid hormone receptor β. Oncogene 2022 (PMID 35256781)
